Gene set: Slow Progression
Species: Homo sapiens
Database: Harmonizome dataset DisGeNET Gene-Phenotype Associations
Link: https://www.disgenet.org/browser/0/1/0/C1854494
Set type: phenotype
Association: gene-phenotype associations curated from genetic association studies
Measurement: genetic association by data aggregation from genome-wide association and other genetic association studies

Genes (165):
ABHD12, ACTA1, ACTN4, ADSS1, AFG3L2, AIFM1, ALDH18A1, ALG14, ALG2, ALS2, AP4B1, AR, ATP1A1, ATP6AP2, ATP7A, B4GALNT1, BSCL2, C19orf12, CACNA1G, CCDC88C, CFL2, CHCHD10, CHKB, CLCN5, CLN8,
COA7, COL6A1, COL6A2, COL6A3, COX6A1, CPT1C, CRPPA, CRYAB, CWF19L1, DAB1, DARS2, DCTN1, DDHD1, DNA2, DNAJB2, DNAJB6, DNAJC6, DNM1L, DNM2, DPAGT1, DYNC1H1, DYSF, DZIP1L, EEF2, ELOVL5,
EMD, ERLIN2, FARS2, FAT2, FBXO38, FBXO7, FGF14, FLNC, FLVCR1, FN1, FRG1, FZD4, GAN, GARS1, GBA2, GBE1, GDAP2, GJB1, GNB4, GRM1, GYG1, HEPACAM, HNRNPDL, HPCA, HSPB1,
HSPB3, IBA57, IGHMBP2, ITPR1, KBTBD13, KCNC3, KCND3, KIF1A, KIF1B, KY, LAMA2, LMNA, LRP12, LRP5, LRRK2, LRSAM1, MAG, MAP3K20, MARS1, MCM2, MCM3AP, MECP2, MFN2, MME, MORC2,
MPZ, MTMR14, MTPAP, MYH7, MYMK, MYOT, MYPN, NDUFA13, NEFL, NLRP3, NOL3, ORAI1, PANK2, PARK7, PDE8B, PDK3, PDYN, PEX10, PEX2, PINK1, PLD3, PLP1, PMP2, PMP22, PNPLA2,
POGLUT1, POMT1, PRKCG, PRX, PYROXD1, REEP2, RETREG1, RFC1, RNASET2, RYR1, SCN9A, SETX, SIGMAR1, SLC25A4, SLC34A2, SLC5A7, SMN1, SPG11, SPG21, SPTBN2, STIM1, SURF1, SYNE1, SYT14, TBC1D24,
TEAD1, TENM4, TFG, TGM6, TIA1, TMEM240, TMEM43, TOR1AIP1, TPP1, TRIM32, TTN, VMA21, VWA3B, WARS1, WNK1
